Organism: Homo sapiens
Source: Enrichr library Pfam InterPro Domains
Set type: genes whose proteins contain a domain or belong to a family
Resource: ftp://ftp.ebi.ac.uk/pub/databases/interpro/

Genes (11):
- CLVS1 (clavesin 1)
- CLVS2 (clavesin 2)
- IPR008273
- PTPN9 (protein tyrosine phosphatase non-receptor type 9)
- RLBP1 (retinaldehyde binding protein 1)
- SEC14L2 (SEC14 like lipid binding 2)
- SEC14L3 (SEC14 like lipid binding 3)
- SEC14L4 (SEC14 like lipid binding 4)
- SEC14L5 (SEC14 like lipid binding 5)
- TTPA (alpha tocopherol transfer protein)
- TTPAL (alpha tocopherol transfer protein like)

Gene set: CRAL bd TRIO N
